viral process
Sus scrofa, Gene Ontology annotations

A multi-organism process in which a virus is a participant. The other participant is the host. Includes infection of a host cell, replication of the viral genome, and assembly of progeny virus particles. In some cases the viral genetic material may integrate into the host genome and only subsequently, under particular circumstances, 'complete' its life cycle.

Identifier: GO:0016032
Synonyms: virus process
Parent terms: is a biological_process
Child terms with annotated genes: viral latency (1); latent virus replication (1); release from viral latency (1); viral life cycle (77); virion assembly (26); viral genome packaging (1); virus maturation (2); viral release from host cell (12); viral genome replication (4); viral gene expression (14); viral translation (9); viral protein processing (1); viral transcription (4); membrane fusion involved in viral entry into host cell (2); viral budding (12); transport of virus (1); IRES-dependent viral translational initiation (7); viral translational frameshifting (1); viral translational termination-reinitiation (3)
Aspect: biological process
Evidence codes: IEA electronic annotation

Genes annotated directly: involved in, IEA (8):
LOC110256649, A0A287A0G8, A0A5G2QDL5, A0A8W4FA32, A0A5G2R239, F8S326, A0A8W4FB38, A0A5G2QZ57

Further genes annotated to more specific terms (84):
ACE2, AGTR1, APOE, AVP, AVPR1B, AXL, BICD1, CAV2, CCNT2, CD4, CD81, CHMP1A, CHMP2A, CHMP2B, CHMP4A, CHMP5, CHMP6, CLDN1, CLDN9, CLEC5A, CSDE1, CTSL, DENR, DHX9, DPP4,
EIF3A, EIF3D, EIF3F, EIF3G, EPS15, FURIN, GAS6, GPR15, GRK2, GTF2B, HAVCR1, HYAL2, ICAM1, ILF3, ITGAV, ITGB3, JUN, KPNA2, LRP4, LRRC15, LRSAM1, MON1B, MVB12A, MVB12B, MYH9,
NECTIN1, NECTIN3, NECTIN4, NPC1, NRP1, PC, PCBP1, PHB1, PIKFYVE, PLSCR1, PTBP1, PVR, RAB43, SHFL, SIGLEC1, SLAMF1, SLC20A2, SMPD1, SPCS3, SSB, TBC1D20, TMPRSS2, TPCN1, TPCN2, TYRO3,
USP6NL, VCP, VLDLR, VPS37B, VPS4A, VPS4B, XPR1, ZNF502, ZNF639
